Organism: Homo sapiens
Source: Enrichr library BioPlex 2017
Set type: proteins that physically interact with the named protein or belong to its complex
Resource: http://bioplex.hms.harvard.edu/

Genes (14):
- PPP1R10 (protein phosphatase 1 regulatory subunit 10)
- GNB2 (G protein subunit beta 2)
- UQCC3 (ubiquinol-cytochrome c reductase complex assembly factor 3)
- CNTNAP3B (contactin associated protein family member 3B)
- ZNF146 (zinc finger protein 146)
- PTPRK (protein tyrosine phosphatase receptor type K)
- LAMB2 (laminin subunit beta 2)
- ADGRL3 (adhesion G protein-coupled receptor L3)
- NME4 (NME/NM23 nucleoside diphosphate kinase 4)
- SLC25A20 (solute carrier family 25 member 20)
- FECH (ferrochelatase)
- PDF (peptide deformylase, mitochondrial)
- EFR3A (EFR3 homolog A)
- EPHA4 (EPH receptor A4)

Gene list: MMP26
